Organism: Homo sapiens
Source: miEAA, miRTarBase mature

microRNAs (58):
hsa-miR-106a-5p, hsa-miR-106b-5p, hsa-miR-1231, hsa-miR-128-3p, hsa-miR-155-5p, hsa-miR-17-5p, hsa-miR-196a-5p, hsa-miR-20a-5p, hsa-miR-20b-5p, hsa-miR-26b-5p, hsa-miR-302a-3p, hsa-miR-302b-3p, hsa-miR-302c-3p, hsa-miR-302d-3p, hsa-miR-302e, hsa-miR-3136-3p, hsa-miR-3176, hsa-miR-3190-3p, hsa-miR-3190-5p, hsa-miR-3665, hsa-miR-372-3p, hsa-miR-373-3p, hsa-miR-3922-3p, hsa-miR-4433a-3p, hsa-miR-4433b-3p,
hsa-miR-4438, hsa-miR-4698, hsa-miR-4707-5p, hsa-miR-4731-5p, hsa-miR-4768-3p, hsa-miR-4768-5p, hsa-miR-512-3p, hsa-miR-519d-3p, hsa-miR-520a-3p, hsa-miR-520b-3p, hsa-miR-520c-3p, hsa-miR-520d-3p, hsa-miR-520e-3p, hsa-miR-520g-3p, hsa-miR-520h, hsa-miR-526b-3p, hsa-miR-5587-3p, hsa-miR-6077, hsa-miR-6504-3p, hsa-miR-654-3p, hsa-miR-657, hsa-miR-675-3p, hsa-miR-6763-3p, hsa-miR-6807-5p, hsa-miR-6809-3p,
hsa-miR-6833-3p, hsa-miR-7-5p, hsa-miR-7151-3p, hsa-miR-7155-3p, hsa-miR-8063, hsa-miR-889-3p, hsa-miR-93-5p, hsa-miR-944

microRNA set: LSM3
